HOXD3 (homeobox D3)
Homo sapiens, ChEA3 tissue library, hematopoietic

Content: genes co-expressed with the factor in samples of this tissue

Co-expressed genes (300):
LRRTM1, SCRT2, HMX1, INSM2, XKR7, PNLIP, SOX3, TUBB8P5, VN1R92P, PRAMEF10, USP9YP27, IGHVIII-67-2, OR10J7P, SPANXN3, CYCSP8, CT476828.1, CT476828.10, CT476828.12, CT476828.13, CT476828.14, CT476828.16, CT476828.17, CT476828.18, CT476828.19, CT476828.2,
CT476828.23, CT476828.24, CT476828.25, CT476828.3, CT476828.4, CT476828.6, CT476828.9, RP11-93K22.7, RP11-272G22.1, AC006133.7, CPXCR1, PGAM1P9, OR2M7, CST11, ASCL3, SLC20A1P1, FSHB, RP11-56P9.8, RAB28P3, DPP3P1, MTND4P31, RP11-7G12.2, DUX4L8, EEF1A1P40, VN1R34P,
CA15P2, SSU72L4, RP11-118M12.1, LMAN1L, OR4D10, AQP12A, RP11-795A2.3, ADAM3B, RP13-26D14.2, RP11-305A4.5, OR11K2P, INSRR, HOXC5, FAM166AP9, TAS2R2, MTHFR, MBD3L4, TRBV25OR9-2, SLC22A7, SLC9B1P3, HOXD4, ELAVL4, C11orf16, HAND2, RP11-852E15.1,
TBX3, OR1F2P, DUX4L20, DUX4L22, DUX4L23, DUX4L24, RGS5, PHYHIPL, PHOX2A, DUX4L25, STMN2, TBX2, MARCHF11, MYCN, NRCAM, FAM163B, RP11-81M19.3, CH507-236L23.5, AC009336.19, RP11-275N1.3, CH17-140K24.5, C2CD4D, CLUHP5, HNRNPCP9, MAB21L1,
CNTFR, DBX2, SFRP1, DDC, FAM167A, SLC18A3, CH507-9B2.9, H2AB3, MAP2, TAGLN3, TLX2, SHC3, HRH3, TRIM67, RIMBP2, MAB21L2, RP11-64D22.5, NEFL, VIP, TH, CPLX2, GAP43, INA, MTCYBP31, CLVS2,
PRPH, YBX1P5, PRSS12, SNAP91, TFAP2B, SYNPO2, SCG2, PFN2, GPR50, AQP12B, HOXC8, GMPSP1, UNC5B, HOXD9, VAX2, ADAMTS19, PHF21B, PLK5, L1CAM, CCND1, NEFM, MBD3L3, GRIA2, PCDHA8, ODAM,
PPATP2, PCDHB6, HOXD8, DPYSL4, ZDBF2, CHGA, NMNAT2, MEX3A, PTN, HNRNPDLP4, RP11-809H16.3, TRIM51DP, CHST8, OR4U1P, NSG2, KIF5C, GNAO1, TPBGL, SYN2, PCBP3, CDK5R2, LGR5, FAIM2, ST8SIA2, RP11-707M1.7,
UCHL1, ADAMTS9, PLPPR5, PCDHB4, OR10H3, CICP11, TUB, AC007742.3, ELOCP26, SCARF2, HM190170.1, SRRM3, MTUS1, CELF3, ORAI2, MTND5P18, RIMS4, CEND1, CHRM2, HOXC4, RP11-404F10.6, ASCL1, POPDC3, TWIST1, FABP6,
TMEM139, IGSF9B, PHOX2B, NKAIN1, PLPPR4, SLITRK6, RP11-415I12.2, DOK4, RP11-572M11.2, RBFOX2, TRIM64DP, KIF21A, CLEC9A, DKK1, CRABP2, SPTLC1P3, VGF, SCML2P1, RPS2P25, CNTN2, NACAD, RP11-62H7.3, NF1P12, SNAP25, ANK2,
MAP1B, DQX1, PDZD4, PCDHA12, RTL5, KIF26B, SCGN, AC009014.3, RP11-294C11.3, UCN2, TCEAL7, C14orf132, SDR9C7, CACNG7, OR7E129P, ALG5, GAL3ST3, RP11-506H20.2, TUBB3, EDNRA, CTD-2355J17.2, RP11-520H14.1, SLC6A15, ANHX, TMEM198,
DPT, GREM1, KIAA0408, SCRT1, MLLT11, SCG5, HMGCS2, RP11-748L13.7, OLFM2, KLHL13, EBLN1, IGFBPL1, ESRRG, PCDHA11, B4GALNT1, TMEM202, NCS1, PCDHGA4, PCDHGA2, TUBB2B, ELOCP22, PCDHGC3, HDHD3, PRRX2, KCNC1,
TEAD1, CBLN1, RP11-656G20.1, CHRNB2, COL22A1, PRSS38, ARHGEF25, RP11-834C11.12, PTPRN, FEV, IFNA13, IL13RA2, ANTXR1, ADAM23, UNC5C, HSPA8P18, LETM1P2, SYT4, SOAT2, RPL36AP35, CRMP1, JPH4, PCDHA2, GRIN1, TMEM151B
